Organism: Candida tropicalis MYA-3404
Source: Gene Ontology annotations
Aspect: molecular function
Evidence codes: IEA electronic annotation

Genes annotated directly (2):
- HAT1: enables, IEA
- HAT2 (Hat2p): enables, IEA

GO term: histone binding
Binding to a histone, any of a group of water-soluble proteins found in association with the DNA of eukaryotic or archaeal chromosomes. They are involved in the condensation and coiling of chromosomes during cell division and have also been implicated in gene regulation and DNA replication. They may be chemically modified (methylated, acetlyated and others) to regulate gene transcription.
Identifier: GO:0042393
Parent terms: is a protein binding
